cerebellar mossy fiber
Homo sapiens, Harmonizome dataset COMPARTMENTS Text-mining Protein Localization Evidence Scores

An axon arising from cerebellar projecting cells in the cochlea, vestibular nuclei, spinal cord, reticular formation, cerebellar nuclei and basilar pontine nuclei. Mossy fibers enter through all three cerebellar peduncles and send collaterals to the deep cerebellar nuclei, then branch in the white matter and terminate in the granule cell layer. Through this branching, a given mossy fiber can innervate several folia. Mossy fibers synapse on granule cells. The synaptic contacts are made at enlargements along the length of the mossy fiber called mossy fiber rosettes. The enlargements of the rosettes give the axons as mossy appearance in Golgi stained preparations. (Gene Ontology, GO_0044300)

Set type: cellular component
Association: protein-cellular component associations from automated text-mining of biomedical literature
Measurement: association by text-mining

Genes (26):
- CDH7 (cadherin 7)
- CDH19 (cadherin 19)
- GRIN2C (glutamate ionotropic receptor NMDA type subunit 2C)
- GRIN2A (glutamate ionotropic receptor NMDA type subunit 2A)
- SLC17A6 (solute carrier family 17 member 6)
- SLC17A7 (solute carrier family 17 member 7)
- NCAN (neurocan)
- EIF4G2 (eukaryotic translation initiation factor 4 gamma 2)
- GAL (galanin and GMAP prepropeptide)
- PDGFB (platelet derived growth factor subunit B)
- GRM2 (glutamate metabotropic receptor 2)
- BSN (bassoon presynaptic cytomatrix protein)
- LRP5 (LDL receptor related protein 5)
- NTF4 (neurotrophin 4)
- SEMA3A (semaphorin 3A)
- GRIN2B (glutamate ionotropic receptor NMDA type subunit 2B)
- GLS (glutaminase)
- GLS2 (glutaminase 2)
- BCS1L (BCS1 ubiquinol-cytochrome c reductase complex chaperone)
- NTF3 (neurotrophin 3)
- DTNB (dystrobrevin beta)
- CHRNA4 (cholinergic receptor nicotinic alpha 4 subunit)
- SLC2A1 (solute carrier family 2 member 1)
- CRH (corticotropin releasing hormone)
- B3GAT1 (beta-1,3-glucuronyltransferase 1)
- CALB2 (calbindin 2)
